Relations of Homo sapiens PTPRM in curated interaction databases, through Pathway Commons

PTPRM interacts with AMFR (BioGRID) [PMID 28675297]; ATAD3A (BioGRID) [PMID 28675297]; ATP2A1 (BioGRID) [PMID 28675297]; ATXN10 (BioGRID) [PMID 28675297]; BAG6 (BioGRID) [PMID 28675297]; BCCIP (BioGRID) [PMID 18773424]; CANX (BioGRID) [PMID 28675297]; CDC42BPA (IntAct/BioGRID) [PMID 27880917]; CDH1 (DIP/BioGRID/HPRD) [PMID 7642713, 9531566]; CDK7 (BioGRID) [PMID 36042349]; CHCHD3 (BioGRID) [PMID 28675297]; CIP2A (BioGRID) [PMID 28675297]; CNKSR1 (BioGRID) [PMID 34187934]; CSE1L (BioGRID) [PMID 28675297]; CTNNB1 (HPRD) [PMID 7642713]; CTNND1 (BioGRID/HPRD) [PMID 10753936]; CYLD (BioGRID) [PMID 27591049]; DNAAF5 (BioGRID) [PMID 28675297]; DNAJC10 (BioGRID) [PMID 28675297]; DTNBP1 (IntAct/BioGRID) [PMID 27880917]; EHD4 (IntAct/BioGRID) [PMID 27880917]; GANAB (BioGRID) [PMID 28675297]; GBF1 (BioGRID) [PMID 28675297]; GCN1 (BioGRID) [PMID 28675297]; GET4 (BioGRID) [PMID 28675297].
PTPRM interacts with H2BC21 (IntAct/BioGRID) [PMID 30021884]; H2BC5 (IntAct/BioGRID) [PMID 30021884]; HRAS (BioGRID) [PMID 30639242]; HSPA5 (BioGRID) [PMID 36042349]; HUWE1 (BioGRID) [PMID 28675297]; IMMT (BioGRID) [PMID 28675297]; IQGAP1 (BioGRID) [PMID 16380380]; KIF11 (BioGRID) [PMID 28675297]; KRAS (BioGRID) [PMID 30639242]; LCK (IntAct) [PMID 19167335]; LMAN1 (BioGRID) [PMID 28675297]; LMTK2 (IntAct/BioGRID) [PMID 27880917]; MON2 (BioGRID) [PMID 28675297]; MSH6 (BioGRID) [PMID 28675297]; NHSL1 (IntAct/BioGRID) [PMID 27880917]; NOMO1 (BioGRID) [PMID 28675297]; PCSK5 (HPRD) [PMID 8620001]; PDIA6 (BioGRID) [PMID 28675297]; PIAS1 (BioGRID) [PMID 34537242]; PPFIBP1 (HPRD) [PMID 9624153]; PSMD1 (BioGRID) [PMID 28675297]; PSMD11 (BioGRID) [PMID 28675297]; PSMD12 (BioGRID) [PMID 28675297]; PSMD13 (BioGRID) [PMID 28675297]; PSMD4 (BioGRID) [PMID 28675297].
PTPRM interacts with PSMD8 (BioGRID) [PMID 28675297]; PTPN1 (BioGRID) [PMID 28675297]; PTPRA (HPRD) [PMID 10777529]; PTPRK (BioGRID/HPRD) [PMID 7782276, 28675297]; PTPRS (HPRD) [PMID 12376545]; RAC1 (BioGRID) [PMID 31871319]; RACK1 (BioGRID/HPRD) [PMID 11278757, 11801604]; RECQL4 (BioGRID) [PMID 34921745]; RHOB (BioGRID) [PMID 31871319]; SELENBP1 (BioGRID) [PMID 33961781]; TBC1D15 (BioGRID) [PMID 28675297]; TNPO1 (BioGRID) [PMID 28675297]; TRIM25 (BioGRID) [PMID 29117863]; TRIM67 (BioGRID) [PMID 36215168]; UBE3C (BioGRID) [PMID 28675297]; UGGT1 (BioGRID) [PMID 28675297]; UNC45A (BioGRID) [PMID 28675297]; VCP (BioGRID) [PMID 28675297]; VIRMA (BioGRID) [PMID 29507755]; WRNIP1 (BioGRID) [PMID 28675297]; XPO1 (BioGRID) [PMID 28675297]; ZRANB1 (BioGRID) [PMID 35944360].